# Alpha 6 Beta 4 signaling pathway

Organism: Homo sapiens
Source: miEAA, miRPathDB WikiPathways mature

microRNAs (51):
hsa-miR-105-5p, hsa-miR-124-3p, hsa-miR-125a-5p, hsa-miR-126-3p, hsa-miR-1268a, hsa-miR-1268b, hsa-miR-133b, hsa-miR-135a-5p, hsa-miR-138-5p, hsa-miR-143-3p, hsa-miR-146a-5p, hsa-miR-155-5p, hsa-miR-15b-5p, hsa-miR-181a-5p, hsa-miR-196b-5p, hsa-miR-199a-3p, hsa-miR-200a-3p, hsa-miR-200b-3p, hsa-miR-200c-3p, hsa-miR-205-5p, hsa-miR-2054, hsa-miR-224-5p, hsa-miR-29a-3p, hsa-miR-29b-3p, hsa-miR-29c-3p,
hsa-miR-34a-5p, hsa-miR-365a-3p, hsa-miR-374b-5p, hsa-miR-378a-3p, hsa-miR-3936, hsa-miR-448, hsa-miR-451a, hsa-miR-452-5p, hsa-miR-4529-5p, hsa-miR-4632-3p, hsa-miR-4643, hsa-miR-4675, hsa-miR-4676-3p, hsa-miR-4741, hsa-miR-487a-3p, hsa-miR-494-3p, hsa-miR-497-5p, hsa-miR-5089-3p, hsa-miR-542-3p, hsa-miR-550a-3p, hsa-miR-585-3p, hsa-miR-654-3p, hsa-miR-668-3p, hsa-miR-7-5p, hsa-miR-892c-3p,
hsa-miR-9-3p
